microRNA set: protein dephosphorylation (GO:0006470)
Species: Rattus norvegicus
Database: miEAA, GO Annotations indirect mature

microRNAs (15):
rno-miR-26b-5p, rno-miR-1-3p, rno-miR-133a-5p, rno-miR-216a-5p, rno-miR-212-3p, rno-miR-15b-5p, rno-miR-144-3p, rno-miR-26a-5p, rno-miR-34a-5p, rno-miR-21-3p, rno-miR-351-5p, rno-miR-132-3p, rno-miR-16-5p, rno-miR-21-5p, rno-miR-499-5p
